Organism: Homo sapiens
Source: GeneSigDB
Tissue: Bone
Study organism: Human
Platform: affy_U133A
Source paper: PMID 15282325, Table11

Genes (85):
- ADM (adrenomedullin)
- AP1G1 (adaptor related protein complex 1 subunit gamma 1)
- ASS1 (argininosuccinate synthase 1)
- C1S (complement C1s)
- C3 (complement C3)
- CA12 (carbonic anhydrase 12)
- CCL2 (C-C motif chemokine ligand 2)
- CCL20 (C-C motif chemokine ligand 20)
- CD44 (CD44 molecule (IN blood group))
- CEBPD (CCAAT enhancer binding protein delta)
- CFI (complement factor I)
- CHI3L1 (chitinase 3 like 1)
- CNTNAP2 (contactin associated protein 2)
- COL11A1 (collagen type XI alpha 1 chain)
- COL3A1 (collagen type III alpha 1 chain)
- COL6A1 (collagen type VI alpha 1 chain)
- COL6A2 (collagen type VI alpha 2 chain)
- COL6A3 (collagen type VI alpha 3 chain)
- CPA4 (carboxypeptidase A4)
- CSF2 (colony stimulating factor 2)
- CXCL1 (C-X-C motif chemokine ligand 1)
- CXCL2 (C-X-C motif chemokine ligand 2)
- CXCL6 (C-X-C motif chemokine ligand 6)
- CXCL8 (C-X-C motif chemokine ligand 8)
- CYP1B1 (cytochrome P450 family 1 subfamily B member 1)
- DKK1 (dickkopf Wnt signaling pathway inhibitor 1)
- DKK3 (dickkopf Wnt signaling pathway inhibitor 3)
- DUSP6 (dual specificity phosphatase 6)
- EHD3 (EH domain containing 3)
- EMP1 (epithelial membrane protein 1)
- EREG (epiregulin)
- FBN1 (fibrillin 1)
- GAP43 (growth associated protein 43)
- GLIPR1 (GLI pathogenesis related 1)
- GPX3 (glutathione peroxidase 3)
- HEBP2 (heme binding protein 2)
- HMGCR (3-hydroxy-3-methylglutaryl-CoA reductase)
- ID1 (inhibitor of DNA binding 1)
- IFI27 (interferon alpha inducible protein 27)
- IGFBP3 (insulin like growth factor binding protein 3)
- IGFBP5 (insulin like growth factor binding protein 5)
- IGFBP6 (insulin like growth factor binding protein 6)
- IL1B (interleukin 1 beta)
- L1CAM (L1 cell adhesion molecule)
- LAMA5 (laminin subunit alpha 5)
- LIF (LIF interleukin 6 family cytokine)
- LOX (lysyl oxidase)
- LOXL2 (lysyl oxidase like 2)
- LRRC17 (leucine rich repeat containing 17)
- MVP (major vault protein)
- MYOF (myoferlin)
- NAMPT (nicotinamide phosphoribosyltransferase)
- NEFL (neurofilament light chain)
- NEFM (neurofilament medium chain)
- NRP1 (neuropilin 1)
- NT5E (5'-nucleotidase ecto)
- NUP58 (nucleoporin 58)
- PDLIM4 (PDZ and LIM domain 4)
- PDP1 (pyruvate dehydrogenase phosphatase catalytic subunit 1)
- PGF (placental growth factor)
- PHLDA1 (pleckstrin homology like domain family A member 1)
- PLAU (plasminogen activator, urokinase)
- PLAUR (plasminogen activator, urokinase receptor)
- PMP22 (peripheral myelin protein 22)
- PPP1R1A (protein phosphatase 1 regulatory inhibitor subunit 1A)
- PTGER3 (prostaglandin E receptor 3)
- PTGS2 (prostaglandin-endoperoxide synthase 2)
- PTX3 (pentraxin 3)
- RAI14 (retinoic acid induced 14)
- RCAN1 (regulator of calcineurin 1)
- S100A10 (S100 calcium binding protein A10)
- S100A2 (S100 calcium binding protein A2)
- SOCS1 (suppressor of cytokine signaling 1)
- SYNPO (synaptopodin)
- TAGLN (transgelin)
- TDO2 (tryptophan 2,3-dioxygenase)
- TFPI2 (tissue factor pathway inhibitor 2)
- TGFBI (transforming growth factor beta induced)
- TM4SF1 (transmembrane 4 L six family member 1)
- TPM1 (tropomyosin 1)
- TRAM2 (translocation associated membrane protein 2)
- TXNIP (thioredoxin interacting protein)
- UGCG (UDP-glucose ceramide glucosyltransferase)
- VEGFC (vascular endothelial growth factor C)
- ZNF423 (zinc finger protein 423)

Signature: Bone_Prieur04_86genes
TABLE 1. Clusters of genes regulated by EWS/FLI-1 in Ewing cells *For a given gene  the mean change between different probe sets on both duplicate samples is reported **Mean changes from four independent quantitative RT-PCR experiments are shown (QPCR) for DKK1  DKK3  IGFBP-3  IGFBP-5  CHI3L1  LOX  CD44  and CYP1B1 genes. ***Genes that also belong to the signal transduction cluster
